Organism: Homo sapiens
Source: Probes & Drugs

Targets (15):
- PHKA2 (phosphorylase kinase regulatory subunit alpha 2): biochemical pActivity 4.8
- PTPN11 (protein tyrosine phosphatase non-receptor type 11): biochemical pActivity 5.35
- SGSM3 (small G protein signaling modulator 3): biochemical pActivity 6.24
- MTOR (mechanistic target of rapamycin kinase): biochemical pActivity 4.22
- NPC1 (NPC intracellular cholesterol transporter 1): biochemical pActivity 5.4
- METAP1 (methionyl aminopeptidase 1): biochemical pActivity 4.55
- FFP: biochemical pActivity 5.5
- SMN1 (survival of motor neuron 1, telomeric): biochemical pActivity 5.5
- HPGD (15-hydroxyprostaglandin dehydrogenase): biochemical pActivity 4.55
- CYP2B1: biochemical pActivity 4.19
- RORC (RAR related orphan receptor C): biochemical pActivity 5.22
- METAP2 (methionyl aminopeptidase 2): cellular pActivity 4.88
- PKM (pyruvate kinase M1/2): biochemical pActivity 4.8
- LMNA (lamin A/C): biochemical pActivity 7.3
- RAB9A (RAB9A, member RAS oncogene family): biochemical pActivity 5.55

Compound: PD180081
